leflunomide
Homo sapiens, DSigDB

Evidence: ChEMBL activity

Targets (7):
- CYP1A2 (cytochrome P450 family 1 subfamily A member 2): AC50 63.1 nM
- DHODH (dihydroorotate dehydrogenase (quinone))
- CYP3A4 (cytochrome P450 family 3 subfamily A member 4): AC50 5011.87 nM; Potency 631.0 nM; Potency 5011.9 nM
- HTT (huntingtin): Potency 316.2 nM
- RAB9A (RAB9A, member RAS oncogene family): Potency 1412.5 nM
- ATAD5 (ATPase family AAA domain containing 5): Potency 2058.8 nM
- SMN1; SMN2: Potency 15848.9 nM; Potency 14125.4 nM; Potency 7079.5 nM; Potency 11220.2 nM
